Relations of Homo sapiens UBE2E2 in MSigDB transcription factor motif sets, through Pathway Commons

UBE2E2 has its expression controlled by CEBPA; CEBPB; CEBPD; HLF; HMGA1; HSF1; HSF2; KLF12; LEF1.